ZNF512B (zinc finger protein 512B)
Homo sapiens, ChIP-Atlas target genes

Method: ChIP-seq peaks within 1 kb of the transcription start site, averaged over public experiments; at most 1,000 genes are listed

Genes ranked by mean peak score (1000):
ARFGEF2, NPAS4, XKR7, STX16, FAM227B, DTWD1, MTRNR2L2, SPRING1, RNFT2, NOVA1, PFDN4, PSMD6, IQSEC3, BRIP1, APPBP2, ZNF114, NCOA3, PPM1D, USP32, SMG8, SNX16, STAU1, TRAPPC9, CDH24, SDC2,
MTRNR2L8, NME1-NME2, NME1, MTIF2, HTR5A, ERICH6, RNFT1, CXXC1, ADAMTS9, SLC25A6, FOXK1, PRKAR1A, USP17L5, USP17L30, USP17L29, USP17L28, USP17L27, USP17L26, USP17L25, USP17L24, H4C12, CDK5RAP1, SH3BP5L, SPACA6, KCND3,
BCAS3, SELL, MRPL44, MECOM, VPS13B, PPP5D1P, CALM3, TRIM37, RTEL1, ZNF217, AJUBA, MEIS1, TDRD7, FAM107B, ARHGAP5, ABCC6, GTF3C3, EBF1, TACO1, INTS12, GSTCD, CELSR3, SLC25A21, MICA, ZNF484,
RAB37, H4C2, H4C11, NABP1, DAXX, PGAP1, TRIP4, TBC1D19, HNRNPUL1, CHGB, SEC11A, ETS2, PCNX2, SPATC1L, MMP16, FBXO4, C2orf42, SLC33A1, H4C15, H4C14, H4C3, GSTA4, PREX1, FRA10AC1, NDUFS3,
MIPOL1, KBTBD4, DTD2, SULF2, MTF2, EXD2, MDGA1, CNOT6, WDR36, TMEM248, NR2F2, SMG1, TRIM33, EBAG9, SKA2, PRR11, PLEKHM3, H2BC4, GOT2, RBBP5, NRL, DCAF11, NUFIP2, ZNF827, NBN,
TEFM, CLTC, TMEM242, IQGAP2, TSLIG3B, NOC3L, DICER1, DCAF10, TGFB2, COL6A1, TCP11L1, L1CAM, TDRKH, BBX, TUBD1, RPS6KB1, ANKRD36C, MNAT1, SLC35A3, ABCA5, GLRA1, KPNA5, FAM117A, NHLRC1, INTS2,
ZNF462, STEAP1, UBE2I, MED23, H4C5, DCLRE1B, AP4B1, ZNF843, NOTCH2NLC, DHX40, RBM8A, FAF2, HECTD1, DPY19L4, STX18, SMIM30, MAGI1, TSHZ2, C17orf75, RBM45, NFE2L2, ATP9A, NUF2, H4C4, HEATR6,
NELFA, NUDT4B, WASHC5, STEAP2, SLC44A1, NSMCE2, RFC1, SNRPB2, MKS1, GFI1B, WDR74, TIPARP, PEX3, ADAT2, FAT4, CALM2, SREK1IP1, CWC27, ZNF488, IFT56, KDM3A, RNF43, NDUFAF5, ESF1, AP3S2,
ZNF34, KANSL3, RTN4, MRPL53, DGKE, C17orf67, WASHC2C, KLHDC1, KCTD18, RGPD8, RGPD5, AMZ2, PARD6B, DDX1, TYK2, ACSS2, SUPT7L, SLC4A1AP, SHH, TTI2, TRMT61B, PNPO, PGRMC2, H4C8, CLNS1A,
CFAP418, RGPD6, MRPL48, FRMD3, COMMD2, VRK2, EIF2D, SNRPE, FTCDNL1, FAM133B, ATXN7L2, TPST1, IL18R1, H2AC6, MRPL39, EVI5, PDZD9, MAN2C1, BARHL1, STAMBPL1, CPLX2, ZFHX3, ZC3H6, GAD1, SNAI1,
PRMT6, MRPL16, COPZ2, USP17L18, USP17L11, NDUFAF1, ARL6IP1, SCFD1, CD8A, ZNF710, ZCCHC3, ABHD12, NDC80, HEMK2, METTL4, MAF, CRH, SSBP1, NME2, CCDC171, PPP1CB, ATXN7, FIGN, TEP1, NMI,
TM9SF1, SLC38A4, RTTN, IPO4, CCDC83, TAMM41, TRMO, NDUFC2-KCTD14, NDUFC2, CAP2, P4HA1, COMMD1, MARCHF4, TM4SF1, PPP1R3C, ACVR2A, PPIP5K2, GIN1, TRDMT1, SLC30A5, EPM2A, RAB10, HEXA, DMAP1, DENND2C,
NOL8, CENPP, THOC3, THAP4, ATG4B, GTF2H2C, GTF2H2, DCP1A, NPPB, NANP, RRP15, EIF3E, KNL1, RRM2B, NBPF1, MRPL21, IGHMBP2, GNAL, VPS33A, HEATR5A, DHRS4, ATP10D, AGK, USPL1, HMGB1,
CUEDC2, ECHDC1, EIF3C, CA2, BRIX1, SF3A3, KNSTRN, RAB7A, DVL2, CAMK2D, TOP3B, SMG7, NOTCH2NLA, ADGRG7, SLC25A32, DCAF13, H2BC17, H2AC17, RAB14, LRRC59, HMGN4, GSN, TMEM184C, CDIP1, CCT4,
MRTFB, ADRA2A, PIK3C2B, ABCB6, TNFRSF21, CBLN2, ZCCHC24, VTA1, USP53, NMBR, NET1, ADAM22, VMP1, PTRH2, RPS7, SEMA4D, NSA2, GFM2, SLC39A3, PNP, IDS, TBC1D9, COPS8, BRCA1, ARHGEF12,
COPS7B, WDFY1, TBX4, HDDC2, BRD7, ZSCAN26, RNF187, NAGA, BTN2A2, STRN, SLX1B, SLX1A, PLS1, MLLT10, FITM2, TSLIG3A, BOLA2B, BOLA2-SMG1P6, BOLA2, TTL, KLF6, CCNC, CASC3, AKAP19, NOL7,
CES3, VNN3P, MRO, AAR2, PRKCA, MPHOSPH6, CRYM, CPPED1, ANK1, MARCHF7, HRH2, GINS1, CCDC107, ZNF585A, PIGF, FANCL, DHRS4L2, CRIPT, PRND, ITGB3BP, EFCAB7, UNC80, TRIM74, SVOP, SLCO4C1,
MRPS31, KAAG1, DCDC2, ASF1A, SMN2, SMN1, NFATC4, COX16, BAZ2B, SCAND3, RPL37, KLHL20, EFHC1, PBK, HEBP2, EPHA10, CBFA2T2, PIKFYVE, ZNF343, LGR6, GATA5, FBXO22, CCDC88A, BRF2, SF3B6,
FAM228B, EIF1AD, BANF1, VEZT, STX6, GDPD1, FGD6, CDC73, ZNF391, ZFP1, PYROXD1, PRMT5, DNAJC25-GNG10, DNAJC25, DNAJC22, MTERF1, LOC101928764, KLHL12, C10orf88, SNRPB, TUBGCP3, TBX3, POLR2J3, MRPS23, LDAH,
RBM28, FUT8, DNAJC2, TMTC2, SDHAF4, CTNNB1, RMDN2, GPRC5B, RPS15A, OSBPL6, LTV1, LRP12, FAM177A1, ATP6V1C1, APBA1, TMA16, TCFL5, FBXO33, ZKSCAN2, RAD54L2, MLH3, LHFPL5, ARHGEF7, VPS25, SERPINB6,
POLR2C, NDUFA12, MFF, GPR78, DSEL, AHCY, ZNF165, RPS20, RAD51AP2, SPATA9, RHOBTB3, RAB5A, PRKCE, OSGEP, MRPL27, EME1, EFHB, APEX1, SOCS3, IRF9, EXOC2, CPNE5, ANTXR1, PRORP, PPP2R3C,
MDM4, ZYG11B, SEMA3D, PRRT1B, POLR3E, POLDIP3, LATS1, ZNF461, ZNF337, TMEM18, TIGD1, PLCB1, METTL8, MET, LOC112694756, FZD1, EIF4E2, DST, DCAF17, BEND6, ANKS4B, STX8, NLRC4, IKZF3, HES3,
DPY30, DNAH7, DMRT2, CFAP52, C2, QTGAL, TEF, TRIM50, PPIL1, DUS2, DDX28, C1GALT1C1L, ZC3H12D, XYLB, LPIN3, LONP2, CELF4, ATP6V1H, ABCC11, PLK3, PARK7, NUDT4, BBS5, YTHDC1, SLC45A4,
PDE11A, P3H2, MIA2, GDF11, FKBP7, DPYSL3, BLOC1S1, UXS1, TTC21B, THOC7, NDUFAF4, KLHL32, DNAJC24, DCDC1, ZMPSTE24, RNF149, RANBP3, MOGAT1, HCFC1, GTF2H2C_2, CEP192, ZNG1B, ZBTB20, USP8, RARS1,
DAPK1, CSDE1, CFL2, B3GAT2, POLR1F, LZTS3, DAB1, CILK1, WASHC2A, TCTN3, LINGO1, HAL, FLRT3, COBLL1, CCR7, ZNF512B, UFL1, TMEM170A, TANK, PPARD, OLA1, DCP1B, CSTF1, AURKA, AARS2,
EDEM2, CETN3, SAV1, ROR1, H1-2, GCA, EPB41L4B, DHDDS, CAMLG, CHCT1, ATP6V1B2, WDR11, SMPDL3A, RPL31, PPARGC1A, NEU4, MAP2K1, DDX18, STUM, MICB, GALK2, B2M, ARHGAP26, USP4, SCGN,
NFKBIA, ANKRD36, WDR35, UCHL3, SRSF11, PYURF, PIGY, LRRC40, IMMP2L, HNRNPA1L2, HLA-A, HERC3, COMMD6, ZNF44, WTAP, UBOX5, TTC1, SOD2, SOCS5, SLC39A8, SGK3, MCIDAS, LEMD3, FASTKD5, CDKN2C,
BMPR1B, TXNIP, TPH2, SNX17, SGF29, SEC23A, MYLIP, G2E3, EIF2B4, CDC25C, TTC8, SPAST, NSG2, ITPR1, IMMP1L, HINT3, ELP4, BCAT1, ZSCAN12, TMEM169, PECR, NIT2, GLDC, FAM241B, TXNDC9,
MBIP, IPO8, FOXA2, EIF5B, CYP24A1, ONECUT1, NUDT3, MTX2, MCAT, EIF2B3, EDC4, AQR, UNC50, SNRPD1, RSPH3, RIOK1, PCCA, OGDHL, GPN1, EEA1, COA5, CCDC121, CAGE1, ZNF350, ZNF18,
STK10, RNASEH1, RBMS3, PRDM8, NR2F1, NAPEPLD, LRRC37A3, HMGA2, HM13, HIP1R, UGT2B10, TRIM44, TIPIN, TBP, TBC1D5, SRSF1, SLC35F5, PYGB, PSMB1, OXTR, DSTYK, ANKRD18A, UBE2Q1, SP100, SAXO2,
RND1, MMP14, METTL5, LSG1, FGA, EFL1, EDN1, CRLS1, TEX14, RMND5A, RAD51C, MAP2, DDX46, CTH, C9orf152, ALKBH3, UTP3, TRMT6, SPRYD7, PPM1H, NCOA5, MTERF2, MDP1, MCM8, BZW2,
APOB, ANKMY2, TTC5, TRAPPC6B, TIMM17A, TBX2, NPDC1, GTF2IRD2B, FARSB, DNMT3A, COPS2, CCDC91, RBM17, HUS1, DNAJC6, DAB2, SLC25A51, PITX3, HMGCR, HIBCH, DDX39B, CRB1, ADGRG6, UROC1, SRGAP1,
SCAF11, RPL5, RABGGTA, PTDSS1, OPA1, MUC1, MTERF3, EGR1, CUL5, YAE1, RSPRY1, RALGAPA1, RAB30, PSME3IP1, PCBD2, LANCL1, ENOSF1, CAMK2N1, BAX, XKR9, TIMM23, SLC28A1, SDCBP2, NGEF, MYO1B,
METTL2A, LACTB2, GINM1, DNAJC10, CCL20, BCO1, ANKAR, ADAT1, ZNF589, PPA2, NAE1, DCHS2, ANAPC1, WDR53, TJAP1, SMIM15, SLC30A6, SLC24A1, RNF6, RBBP9, OXR1, SLC71A1, INTS14, FBXO45, IFT38,
CAPN7, TRAF6, TNFSF4, SEC62, RPL23, RPL22L1, RAG1, PSMF1, PPM1L, KIAA1586, H2BC13, H2AC13, GOLGA4, DUSP11, DDX19B, CCN1, BTG1, ATP5F1E, NUP107, MTMR2, GCFC2, FGFBP3, ATP2B1, AMIGO2, ABCA3,
ZNF614, VWC2L, RBKS, PSMD14, PHF20, PDE1C, NTSR2, LIN54, HMGCS1, DYNC1I2, CITED2, BNIP1, BABAM2, AGL, ZKSCAN4, SIRT5, NCKAP1, LRRD1, GNG4, F5, CCDC59, BBS1, SMIM26, PPP2R5A, MFAP3,
JAG1, FAN1, FAM114A2, CMTR2, BIRC3, ZNF721, TINF2, RSF1, PIGG, NEURL2, MMADHC, MBNL2, LRFN2, LCA5, KDM1A, ISOC1, HIPK1, CTSA, CD302, PEX39, AXIN2, ASNSD1, ASDURF, ABHD4, AAMDC,
SAYSD1, RPS6, RAB5IF, PSMD12, NUP54, NAT8, MRPL58, LPCAT4, GNPDA2, CYP27A1, CHEK1, CDKL4, ZNF493, ZNF367, USP15, SCN9A, RNF146, PRRC2B, POM121L2, ITGAV, HS3ST2, FAM149B1, EXOSC9, EIF3CL, ECD,
DNAJC27, ALMS1, USP42, PPP4R3B, HEATR5B, GPATCH11, EHHADH, CENPC, APCDD1L, ANXA4, ALDH3A2, AHI1, TTI1, TRIAP1, TAF11, SERF1B, SERF1A, RPRD1B, PKIB, PCTP, NCOA7, MRPL3, MOB4, HNRNPLL, GFI1,
FBXW2, EBF4, COG7, CHPT1, ZNF878, ZNF408, TRIP11, TP53I3, TNS1, TBCD, SLC25A10, SEC22B, RAD50, PIGC, PDS5A, PDE4DIP, PBLD, NXT1, MSL2, ITPRID2, HNRNPH3, GTF2H4, GGT7, FGGY, DDX60L
